Relations of Homo sapiens PCP4 in curated interaction databases, through Pathway Commons

PCP4 interacts with A2ML1 (BioGRID) [PMID 33961781]; ACAA2 (BioGRID) [PMID 33961781]; ACP3 (BioGRID) [PMID 33961781]; ANXA8 (BioGRID) [PMID 33961781]; APOD (BioGRID) [PMID 33961781]; ARSF (BioGRID) [PMID 33961781]; ATP12A (BioGRID) [PMID 33961781]; BCAS2 (BioGRID) [PMID 33961781]; CALM1 (HPRD) [PMID 14551202]; CALM2 (HPRD) [PMID 14551202]; CALM3 (HPRD) [PMID 14551202]; CALML3 (BioGRID) [PMID 33961781]; CALML5 (BioGRID) [PMID 33961781]; CALML6 (IntAct/BioGRID) [PMID 32296183]; CPA4 (BioGRID) [PMID 33961781]; CREG1 (BioGRID) [PMID 33961781]; CTBS (BioGRID) [PMID 33961781]; CTSD (BioGRID) [PMID 33961781]; CTSH (BioGRID) [PMID 33961781]; CTSV (BioGRID) [PMID 33961781]; DAPK1 (IntAct/BioGRID) [PMID 29513927]; GDPD3 (BioGRID) [PMID 33961781]; GM2A (BioGRID) [PMID 33961781]; IQCB1 (IntAct/BioGRID) [PMID 21565611]; IVL (BioGRID) [PMID 33961781].
PCP4 interacts with LCN2 (BioGRID) [PMID 33961781]; MAPT (IntAct) [PMID 35063084]; NAGA (BioGRID) [PMID 33961781]; NLRX1 (BioGRID) [PMID 33961781]; PAX6 (IntAct) [PMID 35914814]; PLBD1 (BioGRID) [PMID 33961781]; PM20D1 (BioGRID) [PMID 33961781]; POT1 (IntAct/BioGRID) [PMID 21044950]; RAB27A (BioGRID) [PMID 33961781]; S100A2 (BioGRID) [PMID 33961781]; SCPEP1 (BioGRID) [PMID 33961781]; SDR9C7 (BioGRID) [PMID 33961781]; SERPINA3 (BioGRID) [PMID 33961781]; SERPINB13 (BioGRID) [PMID 33961781]; SERPINB3 (BioGRID) [PMID 33961781]; SERPINB4 (BioGRID) [PMID 33961781]; SH3BGRL3 (BioGRID) [PMID 33961781]; SVOPL (BioGRID) [PMID 33961781]; TERF1 (IntAct/BioGRID) [PMID 21044950]; TERF2IP (IntAct/BioGRID) [PMID 21044950]; TGM1 (BioGRID) [PMID 33961781]; TMEM196 (BioGRID) [PMID 33961781]; TUSC2 (BioGRID) [PMID 33961781]; TYMP (BioGRID) [PMID 33961781]; UBL3 (BioGRID) [PMID 33961781].